Proteasome storage granule
Homo sapiens, Enrichr library Jensen COMPARTMENTS

Set type: proteins located in a subcellular compartment
Resource: http://compartments.jensenlab.org/

Genes (54):
- HAND2 (heart and neural crest derivatives expressed 2)
- CD86 (CD86 molecule)
- PEG10 (paternally expressed 10)
- CCL19 (C-C motif chemokine ligand 19)
- PSG6 (pregnancy specific beta-1-glycoprotein 6)
- CCL20 (C-C motif chemokine ligand 20)
- ENO1 (enolase 1)
- CCL21 (C-C motif chemokine ligand 21)
- HRG (histidine rich glycoprotein)
- IL10 (interleukin 10)
- HSPB2-C11orf52 (HSPB2-C11orf52 readthrough (NMD candidate))
- ADAM2 (ADAM metallopeptidase domain 2)
- CD83 (CD83 molecule)
- PVR (PVR cell adhesion molecule)
- CD40 (CD40 molecule)
- NLRP6 (NLR family pyrin domain containing 6)
- ESX1 (ESX homeobox 1)
- ESRRA (estrogen related receptor alpha)
- PCA3 (prostate cancer associated 3)
- PTN (pleiotrophin)
- EDNRB (endothelin receptor type B)
- TLR4 (toll like receptor 4)
- GJA8 (gap junction protein alpha 8)
- GHRH (growth hormone releasing hormone)
- CP (ceruloplasmin)
- ANGPT1 (angiopoietin 1)
- RTL1 (retrotransposon Gag like 1)
- ASCL2 (achaete-scute family bHLH transcription factor 2)
- INSL4 (insulin like 4)
- CDSN (corneodesmosin)
- TXNL4B (thioredoxin like 4B)
- MID1 (midline 1)
- BPHL (biphenyl hydrolase like)
- CALR (calreticulin)
- PLAC1 (placenta associated 1)
- FSCN2 (fascin actin-bundling protein 2, retinal)
- VCX (variable charge X-linked)
- HCK (HCK proto-oncogene, Src family tyrosine kinase)
- A2M (alpha-2-macroglobulin)
- CYP19A1 (cytochrome P450 family 19 subfamily A member 1)
- MRC1 (mannose receptor C-type 1)
- PDGFB (platelet derived growth factor subunit B)
- HSD3B1 (hydroxy-delta-5-steroid dehydrogenase, 3 beta- and steroid delta-isomerase 1)
- HSPB3 (heat shock protein family B (small) member 3)
- GCA (grancalcin)
- SERPINE1 (serpin family E member 1)
- NKX2-5 (NK2 homeobox 5)
- GCM1 (GCM transcription factor 1)
- GMPR (guanosine monophosphate reductase)
- HSPB1 (heat shock protein family B (small) member 1)
- PGK1 (phosphoglycerate kinase 1)
- UBR5 (ubiquitin protein ligase E3 component n-recognin 5)
- PSMD14 (proteasome 26S subunit, non-ATPase 14)
- LYVE1 (lymphatic vessel endothelial hyaluronan receptor 1)
